# response to superoxide

Organism: Canis lupus familiaris
Source: Gene Ontology annotations
Aspect: biological process
Evidence codes: IEA electronic annotation

Any process that results in a change in state or activity of a cell or an organism (in terms of movement, secretion, enzyme production, gene expression, etc.) as a result of a superoxide stimulus. Superoxide is the anion, oxygen-, formed by addition of one electron to dioxygen (O2) or any compound containing the superoxide anion.

Genes annotated directly (1):
- SOD2 (superoxide dismutase 2): involved in, IEA

Further genes annotated to more specific terms (16):
PRDX1, A0A8I3NP28, MB, A0A8I3NHE7, A0A8I3NXE5, A0A8I3PR58, SOD1, ADPRS, CCS, NQO1, A0A8I3S5X5, CYGB, SOD3, PRDX2, APOA4, MT-III

Identifier: GO:0000303
Parent terms: is a response to oxygen radical
Child terms with annotated genes: cellular response to superoxide (17)
